# EEF2K IDG kinase ARCHS4 coexpression

Organism: Homo sapiens
Source: Enrichr library ARCHS4 IDG Coexp
Set type: genes whose expression correlates most with the named gene across public RNA-seq samples
Resource: http://amp.pharm.mssm.edu/archs4

Genes (299):
AACS, ABRA, AC013461.1, ACTA1, ACTN2, ACTN3, ADPRHL1, ADSS1, AGL, AGPAT3, AKT2, ALPK3, AMPD1, ANKRD2, ANKRD23, APOBEC2, ART1, ART3, ASB10, ASB11, ASB12, ASB2, ASB5, ATP1B4, ATP2A1,
ATP2A2, BIN1, BLTP2, BTBD1, C10orf71, CA3, CACNA1S, CACNG1, CACNG6, CALML6, CAND2, CAPN3, CASQ1, CASZ1, CAV3, CFL2, CH17-472G23.4, CHRNA10, CIMIP2B, CKM, CKMT2, CLC, CLCN1, CLIC5, CLUH,
CMYA5, COQ8A, CORO6, COX6A2, COX7A1, CS, CSRP3, DCAF6, DCAF8, DDIT4L, DES, DHRS7C, DLST, DPP9, DUSP13B, DUSP29, DVL1, DYRK1B, ECPAS, ENO3, ESRRA, FBP2, FBXO32, FBXO40, FEM1A,
FHIP1A, FHL1, FHL3, FHOD1, FITM1, FLNC, FOXK1, FXYD1, FYCO1, GAMT, GCN1, GPD1L, GTF3C1, GYS1, H6PD, HDC, HECTD1, HECTD4, HERC2, HHATL, HJV, HRC, HSPA12B, HSPB2-C11orf52, HSPB6,
HSPB8, HTT, HUWE1, IDI2, ILRUN, ITPRIPL2, JPH1, JPH2, KBTBD12, KCNJ11, KCNJ12, KIAA1671, KIF13A, KIF1C, KLHL31, KLHL38, KLHL40, KLHL41, KMT2D, LBX1, LDB3, LDHD, LIMD1, LMOD1, LMOD2,
LRRC14B, LRRC2, LRRC20, LRRC30, LRRC39, MACROD1, MAP4, MAPK12, MAST2, MAVS, MB, MCM3AP, MEF2D, MFN2, MICAL3, MLXIP, MSS51, MYADML2, MYBPC1, MYBPC2, MYF6, MYH1, MYH2, MYH7, MYL1,
MYL11, MYL2, MYL3, MYLK2, MYLK4, MYO18A, MYO18B, MYOM1, MYOM2, MYOM3, MYORG, MYOT, MYOZ1, MYOZ2, MYOZ3, MYPN, NDUFS1, NEB, NEURL1B, NFE2L1, NFIC, NFIX, NNT, NOP9, NPLOC4,
NRAP, NT5C1A, NUMA1, OGDH, OPLAH, OTUD7B, PACSIN3, PALMD, PARVB, PCNT, PDE4DIP, PDLIM3, PEAK1, PEBP4, PERM1, PFKFB1, PFKM, PGAM2, PGM1, PGM5, PGPEP1, PHKA1, PIK3R6, PLCD4, PLPP7,
PPDPFL, PPP1R3A, PPP1R3C, PRKAA2, PRKAG3, PROB1, PTP4A3, PTPN3, PYGM, RASA4B, RBM24, RHOBTB1, RNF115, RP11-451G4.2, RP11-766F14.2, RPL3L, RPL7P3, RPTOR, RRAD, RREB1, RTN2, RYR1, S100A1, SAMD4A, SCN1B,
SCN4A, SEMA6C, SETD7, SGCA, SGCD, SGCG, SH3BGR, SHISA4, SLN, SMARCA2, SMCO1, SMG1, SMPX, SMTNL1, SMTNL2, SMYD1, SNED1, SNTA1, SORBS1, SPEG, SPTB, SRL, SSPN, STAC3, STYXL2,
SVIL, SYNM, SYNPO, SYNPO2, SYNPO2L, SYPL2, TACC2, TAOK2, TBC1D8, TBX15, TCAP, TCEA3, TMEM38A, TMEM52, TMOD4, TNNC1, TNNC2, TNNI2, TNNT1, TNNT3, TNS1, TNS2, TNXB, TPCN1, TPM2,
TRAK1, TRDN, TRIM54, TRIM63, TRIM7, TTN, TXLNB, UBR3, UBR4, UBR5, UCP3, UNC45B, URB1, USP13, VGLL2, VPS13D, WASH5P, XIRP1, XIRP2, YBX3, ZBTB47, ZHX3, ZNF106, ZYG11B
